Organism: Homo sapiens
Source: DGIdb

Targets (5):
- APEX1 (apurinic/apyrimidinic endodeoxyribonuclease 1): DTC
- EHMT2 (euchromatic histone lysine methyltransferase 2): DTC
- HSD17B10 (hydroxysteroid 17-beta dehydrogenase 10): DTC
- KDM4A (lysine demethylase 4A): DTC
- KDM4E (lysine demethylase 4E): DTC

Compound: 3,4-DIHYDROXYPHENYLACETIC ACID
